Organism: Homo sapiens
Source: Human Phenotype Ontology gene annotations
Further genes annotated only to more specific terms: 852

Genes with this phenotype in their diseases (10):
- VDR (vitamin D receptor): Hypocalcemic vitamin D-resistant rickets (ORPHA:93160, very frequent)
- HBB (hemoglobin subunit beta): Hereditary persistence of fetal hemoglobin-beta-thalassemia syndrome (ORPHA:46532, frequent)
- KLF1 (KLF transcription factor 1): Hereditary persistence of fetal hemoglobin-beta-thalassemia syndrome (ORPHA:46532, frequent)
- FLNA (filamin A): terminal osseous dysplasia-pigmentary defects syndrome (OMIM:300244)
- HBG2 (hemoglobin subunit gamma 2): Hereditary persistence of fetal hemoglobin-beta-thalassemia syndrome (ORPHA:46532, frequent)
- ALK (ALK receptor tyrosine kinase): Ganglioneuroma (ORPHA:251992, very rare)
- EXT2 (exostosin glycosyltransferase 2): Multiple osteochondromas (ORPHA:321, frequent)
- EXT1 (exostosin glycosyltransferase 1): Multiple osteochondromas (ORPHA:321, frequent)
- HBG1 (hemoglobin subunit gamma 1): Hereditary persistence of fetal hemoglobin-beta-thalassemia syndrome (ORPHA:46532, frequent)
- COL2A1 (collagen type II alpha 1 chain): Kniest dysplasia (ORPHA:485, very frequent)

Phenotype: Abnormal bone structure
Any anomaly in the composite material or the layered arrangement of the bony skeleton.
Identifier: HP:0003330
Parent terms: is a Abnormal skeletal morphology
Child terms with annotated genes: Osteolysis (83); Abnormal cortical bone morphology (91); Dysplastic patella (1); Fibrous dysplasia of bone (1); Abnormal bone ossification (794); Abnormal bone collagen fibril morphology (1); Bone cyst (18); Abnormal osteoclast count (2); Pagetic bone lesion (3); Abnormal trabecular bone morphology (34)
